EMC complex
Homo sapiens, Gene Ontology annotations

A transmembrane protein complex located in the endoplasmic reticulum (ER) involved in the insertion of newly synthesized proteins in the membrane of the ER. In S. cerevisiae, it has six members: EMC1, EMC2, AIM27, EMC4, KRE27, and EMC6.

Identifier: GO:0072546
Parent terms: is a membrane protein complex; is a endoplasmic reticulum protein-containing complex; part of endoplasmic reticulum membrane
Aspect: cellular component
Evidence codes: IBA biological aspect of ancestor; IDA direct assay; IEA electronic annotation; IPI physical interaction

Genes annotated directly (10):
- EMC1 (ER membrane protein complex subunit 1): part of, IDA PMID:22119785; IPI PMID:32439656; IEA; IBA
- EMC10 (ER membrane protein complex subunit 10): part of, IDA PMID:22119785; IPI PMID:32439656; IBA
- EMC2 (ER membrane protein complex subunit 2): part of, IDA PMID:22119785; IPI PMID:32439656; IDA PMID:33964204; IBA
- EMC3 (ER membrane protein complex subunit 3): part of, IDA PMID:22119785; IPI PMID:32439656; IBA
- EMC4 (ER membrane protein complex subunit 4): part of, IDA PMID:22119785; IPI PMID:32439656; IBA
- EMC6 (ER membrane protein complex subunit 6): part of, IDA PMID:22119785; IPI PMID:32439656; IEA; IBA
- EMC7 (ER membrane protein complex subunit 7): part of, IDA PMID:22119785; IPI PMID:32439656; IBA
- EMC8 (ER membrane protein complex subunit 8): part of, IDA PMID:22119785; IPI PMID:32439656; IEA; IBA
- EMC9 (ER membrane protein complex subunit 9): part of, IDA PMID:22119785; IEA; IBA
- MMGT1 (membrane magnesium transporter 1): part of, IDA PMID:22119785; IPI PMID:32439656; IBA
